# acetyl-CoA synthetase activity

Organism: Candida albicans SC5314
Source: Gene Ontology annotations
Aspect: molecular function
Evidence codes: IBA biological aspect of ancestor; IGI genetic interaction; ISA sequence alignment; ISS sequence or structural similarity

Catalysis of the reaction: acetate + ATP + CoA = acetyl-CoA + AMP + diphosphate.

Genes annotated directly (2):
- ACS2 (acetate--CoA ligase): enables, IGI with SGD:S000004143 PMID:18689527; ISS PMID:15042592; ISA PMID:18689527; IBA
- ACS1 (acetate--CoA ligase 1): enables, ISA PMID:18689527; IBA

Identifier: GO:0003987
Synonyms: acetate-CoA ligase activity; acetyl-coenzyme A synthetase activity
Parent terms: is a CoA-ligase activity
